Organism: Homo sapiens
Source: Alliance of Genome Resources disease annotations
Evidence codes: IAGP association of genotype and phenotype

Associated genes (1):
- GBA2 (glucosylceramidase beta 2): implicated, IAGP

Disease: hereditary spastic paraplegia 46
A hereditary spastic paraplegia that has material basis in mutation in the GBA2 gene on chromosome 9p.
Identifier: DOID:0110798
Synonyms: autosomal recessive spastic paraplegia 46; autosomal recessive spastic paraplegia type 46; GBA2-RELATED CONDITION; SPG46
Parent terms: is a autosomal recessive disease; is a hereditary spastic paraplegia
